Cholinergic synapse
Homo sapiens, miEAA, KEGG mature

microRNAs (1261):
hsa-let-7a-2-3p, hsa-let-7a-3p, hsa-let-7a-5p, hsa-let-7b-3p, hsa-let-7b-5p, hsa-let-7c-3p, hsa-let-7c-5p, hsa-let-7d-5p, hsa-let-7e-5p, hsa-let-7f-1-3p, hsa-let-7f-2-3p, hsa-let-7f-5p, hsa-let-7g-3p, hsa-let-7g-5p, hsa-let-7i-5p, hsa-miR-1-3p, hsa-miR-100-3p, hsa-miR-100-5p, hsa-miR-101-3p, hsa-miR-101-5p, hsa-miR-103a-3p, hsa-miR-105-5p, hsa-miR-106a-5p, hsa-miR-106b-5p, hsa-miR-107,
hsa-miR-10a-5p, hsa-miR-10b-5p, hsa-miR-1179, hsa-miR-1182, hsa-miR-1183, hsa-miR-1185-1-3p, hsa-miR-1185-2-3p, hsa-miR-1193, hsa-miR-1199-3p, hsa-miR-1200, hsa-miR-1202, hsa-miR-1207-3p, hsa-miR-1208, hsa-miR-122-3p, hsa-miR-122-5p, hsa-miR-1224-3p, hsa-miR-1224-5p, hsa-miR-1225-3p, hsa-miR-1226-3p, hsa-miR-1226-5p, hsa-miR-1227-3p, hsa-miR-122b-5p, hsa-miR-1231, hsa-miR-1234-3p, hsa-miR-1237-5p,
hsa-miR-1238-3p, hsa-miR-124-3p, hsa-miR-124-5p, hsa-miR-1244, hsa-miR-1245b-3p, hsa-miR-1245b-5p, hsa-miR-1246, hsa-miR-1247-3p, hsa-miR-1248, hsa-miR-1249-5p, hsa-miR-1251-3p, hsa-miR-1252-5p, hsa-miR-1253, hsa-miR-1255a, hsa-miR-1255b-5p, hsa-miR-125a-3p, hsa-miR-125a-5p, hsa-miR-125b-5p, hsa-miR-126-3p, hsa-miR-1260a, hsa-miR-1260b, hsa-miR-1261, hsa-miR-1266-5p, hsa-miR-1268a, hsa-miR-1268b,
hsa-miR-127-3p, hsa-miR-1273h-3p, hsa-miR-1273h-5p, hsa-miR-1275, hsa-miR-1277-5p, hsa-miR-128-3p, hsa-miR-1283, hsa-miR-1284, hsa-miR-1285-3p, hsa-miR-1287-5p, hsa-miR-1288-5p, hsa-miR-129-5p, hsa-miR-1291, hsa-miR-1292-3p, hsa-miR-1295b-5p, hsa-miR-1296-3p, hsa-miR-1296-5p, hsa-miR-1301-3p, hsa-miR-1303, hsa-miR-1304-3p, hsa-miR-1304-5p, hsa-miR-1307-3p, hsa-miR-130a-3p, hsa-miR-130a-5p, hsa-miR-130b-3p,
hsa-miR-130b-5p, hsa-miR-132-3p, hsa-miR-1321, hsa-miR-133a-3p, hsa-miR-133b, hsa-miR-134-5p, hsa-miR-1343-3p, hsa-miR-1343-5p, hsa-miR-135a-5p, hsa-miR-136-5p, hsa-miR-137-3p, hsa-miR-138-5p, hsa-miR-139-5p, hsa-miR-141-5p, hsa-miR-142-3p, hsa-miR-142-5p, hsa-miR-143-3p, hsa-miR-143-5p, hsa-miR-144-3p, hsa-miR-145-5p, hsa-miR-1468-3p, hsa-miR-146a-3p, hsa-miR-146a-5p, hsa-miR-146b-5p, hsa-miR-1470,
hsa-miR-147a, hsa-miR-148a-3p, hsa-miR-148a-5p, hsa-miR-148b-3p, hsa-miR-149-3p, hsa-miR-149-5p, hsa-miR-150-5p, hsa-miR-151a-3p, hsa-miR-151a-5p, hsa-miR-151b, hsa-miR-152-3p, hsa-miR-153-3p, hsa-miR-153-5p, hsa-miR-1537-5p, hsa-miR-154-3p, hsa-miR-155-3p, hsa-miR-155-5p, hsa-miR-15a-3p, hsa-miR-15a-5p, hsa-miR-15b-3p, hsa-miR-15b-5p, hsa-miR-16-1-3p, hsa-miR-16-5p, hsa-miR-17-3p, hsa-miR-17-5p,
hsa-miR-181a-2-3p, hsa-miR-181a-5p, hsa-miR-181b-2-3p, hsa-miR-181b-3p, hsa-miR-181b-5p, hsa-miR-181c-5p, hsa-miR-181d-5p, hsa-miR-182-5p, hsa-miR-1827, hsa-miR-183-5p, hsa-miR-184, hsa-miR-185-3p, hsa-miR-185-5p, hsa-miR-186-3p, hsa-miR-186-5p, hsa-miR-187-3p, hsa-miR-187-5p, hsa-miR-188-5p, hsa-miR-18a-3p, hsa-miR-18a-5p, hsa-miR-18b-3p, hsa-miR-1908-3p, hsa-miR-1908-5p, hsa-miR-1909-3p, hsa-miR-190a-3p,
hsa-miR-190a-5p, hsa-miR-190b-5p, hsa-miR-1910-3p, hsa-miR-1912-3p, hsa-miR-1913, hsa-miR-1914-3p, hsa-miR-1914-5p, hsa-miR-1915-3p, hsa-miR-192-3p, hsa-miR-192-5p, hsa-miR-193a-3p, hsa-miR-193a-5p, hsa-miR-193b-3p, hsa-miR-194-3p, hsa-miR-195-5p, hsa-miR-196a-3p, hsa-miR-196a-5p, hsa-miR-196b-5p, hsa-miR-197-3p, hsa-miR-1976, hsa-miR-199a-3p, hsa-miR-199a-5p, hsa-miR-19a-3p, hsa-miR-19a-5p, hsa-miR-19b-1-5p,
hsa-miR-19b-2-5p, hsa-miR-19b-3p, hsa-miR-200b-3p, hsa-miR-200c-3p, hsa-miR-203a-3p, hsa-miR-203a-5p, hsa-miR-204-3p, hsa-miR-204-5p, hsa-miR-205-5p, hsa-miR-2054, hsa-miR-206, hsa-miR-208a-3p, hsa-miR-208a-5p, hsa-miR-208b-3p, hsa-miR-208b-5p, hsa-miR-20a-5p, hsa-miR-20b-5p, hsa-miR-21-5p, hsa-miR-210-3p, hsa-miR-211-5p, hsa-miR-2110, hsa-miR-2113, hsa-miR-2115-3p, hsa-miR-2116-3p, hsa-miR-2117,
hsa-miR-212-3p, hsa-miR-212-5p, hsa-miR-214-3p, hsa-miR-214-5p, hsa-miR-215-3p, hsa-miR-215-5p, hsa-miR-216a-3p, hsa-miR-216a-5p, hsa-miR-216b-5p, hsa-miR-217-5p, hsa-miR-218-1-3p, hsa-miR-218-2-3p, hsa-miR-218-5p, hsa-miR-219a-5p, hsa-miR-219b-3p, hsa-miR-219b-5p, hsa-miR-22-3p, hsa-miR-221-3p, hsa-miR-222-3p, hsa-miR-222-5p, hsa-miR-223-5p, hsa-miR-224-5p, hsa-miR-2276-3p, hsa-miR-2277-3p, hsa-miR-2278,
hsa-miR-2355-5p, hsa-miR-2392, hsa-miR-23a-3p, hsa-miR-23b-3p, hsa-miR-23c, hsa-miR-24-2-5p, hsa-miR-24-3p, hsa-miR-2467-3p, hsa-miR-25-3p, hsa-miR-25-5p, hsa-miR-2681-5p, hsa-miR-26a-1-3p, hsa-miR-26a-5p, hsa-miR-26b-5p, hsa-miR-27a-3p, hsa-miR-27a-5p, hsa-miR-27b-3p, hsa-miR-28-5p, hsa-miR-2861, hsa-miR-296-3p, hsa-miR-296-5p, hsa-miR-297, hsa-miR-29a-3p, hsa-miR-29b-1-5p, hsa-miR-29b-2-5p,
hsa-miR-29b-3p, hsa-miR-29c-3p, hsa-miR-300, hsa-miR-301a-3p, hsa-miR-301b-3p, hsa-miR-302a-3p, hsa-miR-302a-5p, hsa-miR-302b-3p, hsa-miR-302c-3p, hsa-miR-302d-3p, hsa-miR-302e, hsa-miR-302f, hsa-miR-3064-3p, hsa-miR-3065-3p, hsa-miR-3065-5p, hsa-miR-30a-3p, hsa-miR-30a-5p, hsa-miR-30b-3p, hsa-miR-30b-5p, hsa-miR-30c-1-3p, hsa-miR-30c-2-3p, hsa-miR-30c-5p, hsa-miR-30d-3p, hsa-miR-30d-5p, hsa-miR-30e-3p,
hsa-miR-30e-5p, hsa-miR-3116, hsa-miR-3120-3p, hsa-miR-3122, hsa-miR-3123, hsa-miR-3124-3p, hsa-miR-3125, hsa-miR-3126-5p, hsa-miR-3127-3p, hsa-miR-3127-5p, hsa-miR-3128, hsa-miR-3130-3p, hsa-miR-3130-5p, hsa-miR-3135b, hsa-miR-3138, hsa-miR-3140-3p, hsa-miR-3142, hsa-miR-3143, hsa-miR-3145-5p, hsa-miR-3147, hsa-miR-3148, hsa-miR-3149, hsa-miR-3150a-3p, hsa-miR-3150b-3p, hsa-miR-3152-3p,
hsa-miR-3156-3p, hsa-miR-3157-3p, hsa-miR-3157-5p, hsa-miR-3160-5p, hsa-miR-3163, hsa-miR-3165, hsa-miR-3169, hsa-miR-3175, hsa-miR-3177-3p, hsa-miR-3180, hsa-miR-3180-3p, hsa-miR-3180-5p, hsa-miR-3183, hsa-miR-3184-5p, hsa-miR-3186-3p, hsa-miR-3187-5p, hsa-miR-3189-3p, hsa-miR-3190-3p, hsa-miR-3191-5p, hsa-miR-3192-5p, hsa-miR-3196, hsa-miR-32-5p, hsa-miR-3201, hsa-miR-320a-3p, hsa-miR-320b,
hsa-miR-320c, hsa-miR-320d, hsa-miR-323b-3p, hsa-miR-324-3p, hsa-miR-324-5p, hsa-miR-326, hsa-miR-328-5p, hsa-miR-329-3p, hsa-miR-329-5p, hsa-miR-330-5p, hsa-miR-331-3p, hsa-miR-331-5p, hsa-miR-335-3p, hsa-miR-335-5p, hsa-miR-338-3p, hsa-miR-339-5p, hsa-miR-33a-3p, hsa-miR-33a-5p, hsa-miR-33b-5p, hsa-miR-340-5p, hsa-miR-342-3p, hsa-miR-346, hsa-miR-34a-3p, hsa-miR-34a-5p, hsa-miR-34b-3p,
hsa-miR-34b-5p, hsa-miR-34c-3p, hsa-miR-34c-5p, hsa-miR-3529-3p, hsa-miR-3605-5p, hsa-miR-3606-3p, hsa-miR-3609, hsa-miR-361-5p, hsa-miR-3612, hsa-miR-3613-3p, hsa-miR-3614-3p, hsa-miR-3614-5p, hsa-miR-3616-3p, hsa-miR-3616-5p, hsa-miR-362-3p, hsa-miR-3622a-3p, hsa-miR-3622b-3p, hsa-miR-3622b-5p, hsa-miR-363-3p, hsa-miR-363-5p, hsa-miR-3646, hsa-miR-3650, hsa-miR-3652, hsa-miR-3658, hsa-miR-3659,
hsa-miR-365a-3p, hsa-miR-365b-3p, hsa-miR-3660, hsa-miR-3662, hsa-miR-3665, hsa-miR-3666, hsa-miR-3667-3p, hsa-miR-367-3p, hsa-miR-3671, hsa-miR-3675-3p, hsa-miR-3678-3p, hsa-miR-3678-5p, hsa-miR-3680-3p, hsa-miR-3681-3p, hsa-miR-3685, hsa-miR-3689a-3p, hsa-miR-3689a-5p, hsa-miR-3689b-3p, hsa-miR-3689b-5p, hsa-miR-3689c, hsa-miR-3689e, hsa-miR-3689f, hsa-miR-3690, hsa-miR-3691-3p, hsa-miR-3692-3p,
hsa-miR-370-3p, hsa-miR-371a-3p, hsa-miR-371a-5p, hsa-miR-371b-3p, hsa-miR-371b-5p, hsa-miR-372-3p, hsa-miR-372-5p, hsa-miR-373-3p, hsa-miR-373-5p, hsa-miR-374a-3p, hsa-miR-374a-5p, hsa-miR-374b-5p, hsa-miR-374c-3p, hsa-miR-375-3p, hsa-miR-376a-3p, hsa-miR-376a-5p, hsa-miR-376c-3p, hsa-miR-377-3p, hsa-miR-377-5p, hsa-miR-378a-3p, hsa-miR-378b, hsa-miR-378c, hsa-miR-378d, hsa-miR-378e, hsa-miR-378f,
hsa-miR-378h, hsa-miR-378i, hsa-miR-381-3p, hsa-miR-382-3p, hsa-miR-383-5p, hsa-miR-384, hsa-miR-3907, hsa-miR-3910, hsa-miR-3911, hsa-miR-3913-5p, hsa-miR-3914, hsa-miR-3915, hsa-miR-3916, hsa-miR-3918, hsa-miR-3919, hsa-miR-3922-5p, hsa-miR-3924, hsa-miR-3925-5p, hsa-miR-3927-3p, hsa-miR-3927-5p, hsa-miR-3928-3p, hsa-miR-3929, hsa-miR-3934-3p, hsa-miR-3936, hsa-miR-3937,
hsa-miR-3938, hsa-miR-3941, hsa-miR-3943, hsa-miR-3944-5p, hsa-miR-3960, hsa-miR-3972, hsa-miR-3973, hsa-miR-3976, hsa-miR-409-3p, hsa-miR-409-5p, hsa-miR-410-3p, hsa-miR-412-3p, hsa-miR-422a, hsa-miR-423-3p, hsa-miR-423-5p, hsa-miR-424-5p, hsa-miR-425-5p, hsa-miR-4252, hsa-miR-4253, hsa-miR-4257, hsa-miR-4261, hsa-miR-4262, hsa-miR-4263, hsa-miR-4270, hsa-miR-4271,
hsa-miR-4277, hsa-miR-4279, hsa-miR-4282, hsa-miR-4283, hsa-miR-4284, hsa-miR-4286, hsa-miR-4287, hsa-miR-4288, hsa-miR-429, hsa-miR-4292, hsa-miR-4295, hsa-miR-4297, hsa-miR-4300, hsa-miR-4301, hsa-miR-4306, hsa-miR-4307, hsa-miR-431-5p, hsa-miR-4310, hsa-miR-4311, hsa-miR-4314, hsa-miR-4317, hsa-miR-4318, hsa-miR-4324, hsa-miR-4325, hsa-miR-4328,
hsa-miR-433-3p, hsa-miR-4420, hsa-miR-4423-5p, hsa-miR-4424, hsa-miR-4425, hsa-miR-4426, hsa-miR-4428, hsa-miR-4430, hsa-miR-4433a-3p, hsa-miR-4436b-5p, hsa-miR-4438, hsa-miR-4441, hsa-miR-4445-5p, hsa-miR-4446-5p, hsa-miR-4447, hsa-miR-4448, hsa-miR-4455, hsa-miR-4458, hsa-miR-4467, hsa-miR-4468, hsa-miR-4469, hsa-miR-4472, hsa-miR-4474-3p, hsa-miR-4477b, hsa-miR-4478,
hsa-miR-448, hsa-miR-4480, hsa-miR-4482-5p, hsa-miR-4485-5p, hsa-miR-4486, hsa-miR-4487, hsa-miR-4488, hsa-miR-4489, hsa-miR-4490, hsa-miR-4492, hsa-miR-4498, hsa-miR-449a, hsa-miR-449b-3p, hsa-miR-4500, hsa-miR-4504, hsa-miR-4505, hsa-miR-4508, hsa-miR-450a-1-3p, hsa-miR-450a-2-3p, hsa-miR-450b-5p, hsa-miR-4510, hsa-miR-4511, hsa-miR-4512, hsa-miR-4513, hsa-miR-4514,
hsa-miR-4517, hsa-miR-4518, hsa-miR-451a, hsa-miR-451b, hsa-miR-452-5p, hsa-miR-4520-3p, hsa-miR-4522, hsa-miR-4524a-3p, hsa-miR-4524a-5p, hsa-miR-4524b-3p, hsa-miR-4524b-5p, hsa-miR-4525, hsa-miR-4526, hsa-miR-4530, hsa-miR-4533, hsa-miR-4534, hsa-miR-4537, hsa-miR-4539, hsa-miR-454-3p, hsa-miR-454-5p, hsa-miR-455-3p, hsa-miR-455-5p, hsa-miR-4632-3p, hsa-miR-4635, hsa-miR-4638-3p,
hsa-miR-4638-5p, hsa-miR-4639-3p, hsa-miR-4640-5p, hsa-miR-4643, hsa-miR-4644, hsa-miR-4646-5p, hsa-miR-4647, hsa-miR-4649-3p, hsa-miR-4656, hsa-miR-4658, hsa-miR-4659a-3p, hsa-miR-4659a-5p, hsa-miR-4659b-3p, hsa-miR-4659b-5p, hsa-miR-466, hsa-miR-4660, hsa-miR-4662b, hsa-miR-4665-5p, hsa-miR-4666a-3p, hsa-miR-4666b, hsa-miR-4667-3p, hsa-miR-4668-3p, hsa-miR-4668-5p, hsa-miR-4672, hsa-miR-4675,
hsa-miR-4679, hsa-miR-4680-5p, hsa-miR-4682, hsa-miR-4685-3p, hsa-miR-4686, hsa-miR-4687-3p, hsa-miR-4688, hsa-miR-4689, hsa-miR-4690-3p, hsa-miR-4691-3p, hsa-miR-4691-5p, hsa-miR-4692, hsa-miR-4695-3p, hsa-miR-4695-5p, hsa-miR-4696, hsa-miR-4697-5p, hsa-miR-4698, hsa-miR-4703-3p, hsa-miR-4704-5p, hsa-miR-4706, hsa-miR-4707-3p, hsa-miR-4708-5p, hsa-miR-4709-3p, hsa-miR-4712-5p, hsa-miR-4713-5p,
hsa-miR-4714-5p, hsa-miR-4716-3p, hsa-miR-4717-5p, hsa-miR-4718, hsa-miR-4719, hsa-miR-4722-3p, hsa-miR-4723-3p, hsa-miR-4723-5p, hsa-miR-4724-5p, hsa-miR-4725-3p, hsa-miR-4725-5p, hsa-miR-4726-5p, hsa-miR-4728-3p, hsa-miR-4728-5p, hsa-miR-4729, hsa-miR-4731-5p, hsa-miR-4733-3p, hsa-miR-4734, hsa-miR-4735-5p, hsa-miR-4736, hsa-miR-4738-5p, hsa-miR-4739, hsa-miR-4740-5p, hsa-miR-4741, hsa-miR-4742-3p,
hsa-miR-4746-5p, hsa-miR-4749-5p, hsa-miR-4753-3p, hsa-miR-4753-5p, hsa-miR-4755-3p, hsa-miR-4755-5p, hsa-miR-4756-3p, hsa-miR-4756-5p, hsa-miR-4757-3p, hsa-miR-4760-3p, hsa-miR-4760-5p, hsa-miR-4761-3p, hsa-miR-4762-5p, hsa-miR-4768-3p, hsa-miR-4770, hsa-miR-4772-3p, hsa-miR-4774-5p, hsa-miR-4775, hsa-miR-4776-3p, hsa-miR-4778-3p, hsa-miR-4780, hsa-miR-4781-3p, hsa-miR-4782-3p, hsa-miR-4784, hsa-miR-4786-5p,
hsa-miR-4789-3p, hsa-miR-4789-5p, hsa-miR-4791, hsa-miR-4793-5p, hsa-miR-4795-5p, hsa-miR-4796-3p, hsa-miR-4803, hsa-miR-483-3p, hsa-miR-483-5p, hsa-miR-484, hsa-miR-485-5p, hsa-miR-486-3p, hsa-miR-486-5p, hsa-miR-487a-3p, hsa-miR-487b-3p, hsa-miR-488-5p, hsa-miR-490-3p, hsa-miR-490-5p, hsa-miR-493-3p, hsa-miR-493-5p, hsa-miR-494-3p, hsa-miR-495-3p, hsa-miR-496, hsa-miR-497-5p, hsa-miR-498-5p,
hsa-miR-4999-3p, hsa-miR-4999-5p, hsa-miR-499a-3p, hsa-miR-499b-3p, hsa-miR-5000-5p, hsa-miR-5001-3p, hsa-miR-5001-5p, hsa-miR-5003-5p, hsa-miR-5004-3p, hsa-miR-5004-5p, hsa-miR-5006-3p, hsa-miR-5006-5p, hsa-miR-5007-5p, hsa-miR-500a-3p, hsa-miR-500a-5p, hsa-miR-500b-3p, hsa-miR-501-3p, hsa-miR-501-5p, hsa-miR-5010-3p, hsa-miR-5010-5p, hsa-miR-5011-5p, hsa-miR-502-3p, hsa-miR-503-5p, hsa-miR-504-3p, hsa-miR-5047,
hsa-miR-505-3p, hsa-miR-505-5p, hsa-miR-507, hsa-miR-508-3p, hsa-miR-5087, hsa-miR-5088-3p, hsa-miR-5089-3p, hsa-miR-5089-5p, hsa-miR-510-3p, hsa-miR-511-3p, hsa-miR-512-3p, hsa-miR-513a-3p, hsa-miR-513a-5p, hsa-miR-513b-5p, hsa-miR-513c-3p, hsa-miR-513c-5p, hsa-miR-514a-5p, hsa-miR-514b-5p, hsa-miR-515-5p, hsa-miR-5186, hsa-miR-5189-3p, hsa-miR-5189-5p, hsa-miR-518c-5p, hsa-miR-518d-5p, hsa-miR-518e-5p,
hsa-miR-518f-5p, hsa-miR-5190, hsa-miR-5193, hsa-miR-5194, hsa-miR-5195-5p, hsa-miR-5196-3p, hsa-miR-5197-3p, hsa-miR-519a-3p, hsa-miR-519a-5p, hsa-miR-519b-3p, hsa-miR-519b-5p, hsa-miR-519c-3p, hsa-miR-519c-5p, hsa-miR-519d-3p, hsa-miR-519d-5p, hsa-miR-519e-5p, hsa-miR-520a-3p, hsa-miR-520a-5p, hsa-miR-520b-3p, hsa-miR-520c-3p, hsa-miR-520c-5p, hsa-miR-520d-3p, hsa-miR-520e-3p, hsa-miR-520f-3p, hsa-miR-520g-3p,
hsa-miR-520g-5p, hsa-miR-520h, hsa-miR-522-5p, hsa-miR-523-5p, hsa-miR-525-5p, hsa-miR-526a-5p, hsa-miR-526b-3p, hsa-miR-526b-5p, hsa-miR-532-3p, hsa-miR-541-3p, hsa-miR-542-3p, hsa-miR-543, hsa-miR-544b, hsa-miR-545-3p, hsa-miR-548a-3p, hsa-miR-548a-5p, hsa-miR-548ab, hsa-miR-548ad-5p, hsa-miR-548ae-3p, hsa-miR-548ae-5p, hsa-miR-548ah-3p, hsa-miR-548ah-5p, hsa-miR-548aj-3p, hsa-miR-548aj-5p, hsa-miR-548ak,
hsa-miR-548am-3p, hsa-miR-548am-5p, hsa-miR-548an, hsa-miR-548ap-5p, hsa-miR-548aq-3p, hsa-miR-548aq-5p, hsa-miR-548ar-3p, hsa-miR-548ar-5p, hsa-miR-548as-3p, hsa-miR-548as-5p, hsa-miR-548au-5p, hsa-miR-548av-5p, hsa-miR-548aw, hsa-miR-548ay-5p, hsa-miR-548az-3p, hsa-miR-548b-3p, hsa-miR-548b-5p, hsa-miR-548bb-5p, hsa-miR-548c-3p, hsa-miR-548c-5p, hsa-miR-548d-5p, hsa-miR-548e-3p, hsa-miR-548e-5p, hsa-miR-548f-3p, hsa-miR-548f-5p,
hsa-miR-548g-3p, hsa-miR-548g-5p, hsa-miR-548h-5p, hsa-miR-548i, hsa-miR-548j-3p, hsa-miR-548j-5p, hsa-miR-548k, hsa-miR-548l, hsa-miR-548o-5p, hsa-miR-548u, hsa-miR-548v, hsa-miR-548w, hsa-miR-548x-3p, hsa-miR-548x-5p, hsa-miR-548y, hsa-miR-550a-3p, hsa-miR-552-3p, hsa-miR-552-5p, hsa-miR-557, hsa-miR-5571-5p, hsa-miR-5579-3p, hsa-miR-5580-3p, hsa-miR-5581-3p, hsa-miR-5581-5p, hsa-miR-5582-3p,
hsa-miR-5582-5p, hsa-miR-5584-5p, hsa-miR-5585-3p, hsa-miR-5586-5p, hsa-miR-5587-3p, hsa-miR-5589-3p, hsa-miR-5589-5p, hsa-miR-559, hsa-miR-5590-3p, hsa-miR-5590-5p, hsa-miR-5591-3p, hsa-miR-5591-5p, hsa-miR-564, hsa-miR-567, hsa-miR-568, hsa-miR-5681b, hsa-miR-5685, hsa-miR-5689, hsa-miR-569, hsa-miR-5692a, hsa-miR-5693, hsa-miR-5694, hsa-miR-5695, hsa-miR-5696, hsa-miR-5698,
hsa-miR-573, hsa-miR-5739, hsa-miR-574-5p, hsa-miR-576-3p, hsa-miR-576-5p, hsa-miR-578, hsa-miR-5787, hsa-miR-579-3p, hsa-miR-580-5p, hsa-miR-582-5p, hsa-miR-583, hsa-miR-584-5p, hsa-miR-585-3p, hsa-miR-586, hsa-miR-589-3p, hsa-miR-590-3p, hsa-miR-590-5p, hsa-miR-592, hsa-miR-593-5p, hsa-miR-595, hsa-miR-597-5p, hsa-miR-603, hsa-miR-605-5p, hsa-miR-607, hsa-miR-6072,
hsa-miR-6074, hsa-miR-6077, hsa-miR-6079, hsa-miR-6085, hsa-miR-6086, hsa-miR-6088, hsa-miR-6089, hsa-miR-6090, hsa-miR-612, hsa-miR-6124, hsa-miR-6125, hsa-miR-6127, hsa-miR-6129, hsa-miR-613, hsa-miR-6130, hsa-miR-6132, hsa-miR-6133, hsa-miR-6134, hsa-miR-615-3p, hsa-miR-616-5p, hsa-miR-619-5p, hsa-miR-622, hsa-miR-623, hsa-miR-624-5p, hsa-miR-625-3p,
hsa-miR-625-5p, hsa-miR-627-3p, hsa-miR-627-5p, hsa-miR-629-3p, hsa-miR-630, hsa-miR-632, hsa-miR-633, hsa-miR-634, hsa-miR-636, hsa-miR-637, hsa-miR-642a-3p, hsa-miR-642a-5p, hsa-miR-642b-3p, hsa-miR-642b-5p, hsa-miR-644a, hsa-miR-645, hsa-miR-646, hsa-miR-647, hsa-miR-648, hsa-miR-6499-3p, hsa-miR-650, hsa-miR-6501-3p, hsa-miR-6501-5p, hsa-miR-6503-3p, hsa-miR-6504-3p,
hsa-miR-6505-5p, hsa-miR-6506-5p, hsa-miR-6507-5p, hsa-miR-6508-3p, hsa-miR-6509-3p, hsa-miR-6509-5p, hsa-miR-651-3p, hsa-miR-6511a-5p, hsa-miR-6512-3p, hsa-miR-6513-5p, hsa-miR-6514-3p, hsa-miR-6515-5p, hsa-miR-6516-3p, hsa-miR-6516-5p, hsa-miR-653-5p, hsa-miR-654-3p, hsa-miR-654-5p, hsa-miR-655-5p, hsa-miR-656-3p, hsa-miR-658, hsa-miR-659-3p, hsa-miR-660-3p, hsa-miR-663a, hsa-miR-664a-3p, hsa-miR-664b-3p,
hsa-miR-665, hsa-miR-668-3p, hsa-miR-670-3p, hsa-miR-670-5p, hsa-miR-671-5p, hsa-miR-6716-5p, hsa-miR-6719-3p, hsa-miR-6720-5p, hsa-miR-6721-5p, hsa-miR-6722-3p, hsa-miR-6726-5p, hsa-miR-6727-3p, hsa-miR-6728-3p, hsa-miR-6731-5p, hsa-miR-6734-3p, hsa-miR-6734-5p, hsa-miR-6736-3p, hsa-miR-6738-5p, hsa-miR-6741-3p, hsa-miR-6742-3p, hsa-miR-6743-5p, hsa-miR-6745, hsa-miR-6747-3p, hsa-miR-6747-5p, hsa-miR-6749-3p,
hsa-miR-675-3p, hsa-miR-6752-3p, hsa-miR-6754-3p, hsa-miR-6754-5p, hsa-miR-6756-3p, hsa-miR-6758-5p, hsa-miR-676-5p, hsa-miR-6760-3p, hsa-miR-6760-5p, hsa-miR-6763-5p, hsa-miR-6764-3p, hsa-miR-6764-5p, hsa-miR-6765-3p, hsa-miR-6766-3p, hsa-miR-6768-3p, hsa-miR-6768-5p, hsa-miR-6769a-5p, hsa-miR-6769b-3p, hsa-miR-6769b-5p, hsa-miR-6770-3p, hsa-miR-6770-5p, hsa-miR-6771-3p, hsa-miR-6772-5p, hsa-miR-6773-3p, hsa-miR-6775-3p,
hsa-miR-6777-3p, hsa-miR-6777-5p, hsa-miR-6778-3p, hsa-miR-6778-5p, hsa-miR-6779-5p, hsa-miR-6780a-3p, hsa-miR-6780a-5p, hsa-miR-6780b-3p, hsa-miR-6780b-5p, hsa-miR-6782-5p, hsa-miR-6783-3p, hsa-miR-6785-5p, hsa-miR-6786-3p, hsa-miR-6786-5p, hsa-miR-6787-3p, hsa-miR-6787-5p, hsa-miR-6788-5p, hsa-miR-6789-3p, hsa-miR-6790-5p, hsa-miR-6791-3p, hsa-miR-6791-5p, hsa-miR-6792-3p, hsa-miR-6793-3p, hsa-miR-6794-5p, hsa-miR-6795-5p,
hsa-miR-6797-5p, hsa-miR-6798-5p, hsa-miR-6799-5p, hsa-miR-6801-3p, hsa-miR-6802-3p, hsa-miR-6807-5p, hsa-miR-6808-3p, hsa-miR-6808-5p, hsa-miR-6809-3p, hsa-miR-6810-3p, hsa-miR-6810-5p, hsa-miR-6811-3p, hsa-miR-6813-5p, hsa-miR-6814-5p, hsa-miR-6816-3p, hsa-miR-6816-5p, hsa-miR-6817-3p, hsa-miR-6819-3p, hsa-miR-6821-5p, hsa-miR-6824-3p, hsa-miR-6825-5p, hsa-miR-6827-5p, hsa-miR-6828-3p, hsa-miR-6828-5p, hsa-miR-6829-3p,
hsa-miR-6830-5p, hsa-miR-6831-5p, hsa-miR-6832-3p, hsa-miR-6833-5p, hsa-miR-6834-5p, hsa-miR-6835-3p, hsa-miR-6836-3p, hsa-miR-6836-5p, hsa-miR-6838-5p, hsa-miR-6840-3p, hsa-miR-6842-3p, hsa-miR-6844, hsa-miR-6845-3p, hsa-miR-6846-3p, hsa-miR-6846-5p, hsa-miR-6847-3p, hsa-miR-6848-5p, hsa-miR-6849-3p, hsa-miR-6852-5p, hsa-miR-6853-5p, hsa-miR-6854-3p, hsa-miR-6854-5p, hsa-miR-6855-3p, hsa-miR-6856-5p, hsa-miR-6857-5p,
hsa-miR-6858-5p, hsa-miR-6859-3p, hsa-miR-6859-5p, hsa-miR-6860, hsa-miR-6862-5p, hsa-miR-6866-3p, hsa-miR-6866-5p, hsa-miR-6867-3p, hsa-miR-6867-5p, hsa-miR-6868-3p, hsa-miR-6869-5p, hsa-miR-6870-3p, hsa-miR-6870-5p, hsa-miR-6872-3p, hsa-miR-6873-3p, hsa-miR-6873-5p, hsa-miR-6875-3p, hsa-miR-6875-5p, hsa-miR-6877-3p, hsa-miR-6878-5p, hsa-miR-6879-3p, hsa-miR-6881-3p, hsa-miR-6883-3p, hsa-miR-6883-5p, hsa-miR-6884-5p,
hsa-miR-6885-3p, hsa-miR-6885-5p, hsa-miR-6886-3p, hsa-miR-6887-5p, hsa-miR-6888-5p, hsa-miR-6889-5p, hsa-miR-6890-3p, hsa-miR-6891-3p, hsa-miR-6893-3p, hsa-miR-6893-5p, hsa-miR-6894-5p, hsa-miR-7-1-3p, hsa-miR-7-5p, hsa-miR-708-3p, hsa-miR-708-5p, hsa-miR-7106-3p, hsa-miR-7106-5p, hsa-miR-7107-5p, hsa-miR-7109-3p, hsa-miR-7109-5p, hsa-miR-7110-3p, hsa-miR-7111-3p, hsa-miR-7111-5p, hsa-miR-7113-3p, hsa-miR-7114-5p,
hsa-miR-7151-3p, hsa-miR-7154-3p, hsa-miR-7156-3p, hsa-miR-7157-5p, hsa-miR-7158-3p, hsa-miR-7160-3p, hsa-miR-7160-5p, hsa-miR-7161-5p, hsa-miR-7162-3p, hsa-miR-718, hsa-miR-744-3p, hsa-miR-744-5p, hsa-miR-758-5p, hsa-miR-762, hsa-miR-765, hsa-miR-766-3p, hsa-miR-766-5p, hsa-miR-767-3p, hsa-miR-767-5p, hsa-miR-769-5p, hsa-miR-770-5p, hsa-miR-7702, hsa-miR-7705, hsa-miR-7845-5p, hsa-miR-7847-3p,
hsa-miR-7850-5p, hsa-miR-7853-5p, hsa-miR-7854-3p, hsa-miR-7856-5p, hsa-miR-7973, hsa-miR-7974, hsa-miR-7977, hsa-miR-8054, hsa-miR-8061, hsa-miR-8063, hsa-miR-8068, hsa-miR-8072, hsa-miR-8074, hsa-miR-8075, hsa-miR-8076, hsa-miR-8077, hsa-miR-8080, hsa-miR-8081, hsa-miR-8082, hsa-miR-8083, hsa-miR-8085, hsa-miR-8088, hsa-miR-8485, hsa-miR-873-5p, hsa-miR-874-3p,
hsa-miR-874-5p, hsa-miR-877-3p, hsa-miR-877-5p, hsa-miR-885-3p, hsa-miR-887-5p, hsa-miR-888-3p, hsa-miR-889-3p, hsa-miR-890, hsa-miR-891a-3p, hsa-miR-891a-5p, hsa-miR-892b, hsa-miR-892c-5p, hsa-miR-9-3p, hsa-miR-9-5p, hsa-miR-920, hsa-miR-922, hsa-miR-924, hsa-miR-92a-1-5p, hsa-miR-92a-2-5p, hsa-miR-92a-3p, hsa-miR-92b-3p, hsa-miR-92b-5p, hsa-miR-93-3p, hsa-miR-93-5p, hsa-miR-935,
hsa-miR-937-5p, hsa-miR-938, hsa-miR-939-3p, hsa-miR-939-5p, hsa-miR-940, hsa-miR-942-5p, hsa-miR-944, hsa-miR-96-5p, hsa-miR-98-3p, hsa-miR-98-5p, hsa-miR-99a-5p
